Phenotype: ceratobranchial 1 bone
Species: Danio rerio
Database: ZFIN single-gene phenotypes, by affected structure or process
Description: Ceratobranchial bone that is bilaterally paired and articulates laterally with epibranchial 1 cartilage or bone and medially with the cartilage between the basibranchials. Gill rakers are present on the anterior and posterior margins.
Identifier: ZFA:0001237
Parent terms: is a ceratobranchial bone; part of pharyngeal arch 3 skeleton
Aspect: zebrafish anatomy

Genes whose perturbation gives this phenotype (1):
- trpm7 (transient receptor potential cation channel, subfamily M, member 7): (ossified) trpm7<j124e1/j124e1> ZDB-PUB-050413-15
